Disease: schizophrenia 18
Species: Xenopus laevis
Database: Alliance of Genome Resources disease annotations
Description: A schizophrenia that has material basis in a mutation of the SLC1A1 gene on chromosome 9p24.2.
Identifier: DOID:0070093
Synonyms: schizophrenia susceptibility 18; SCZD18
Parent terms: is a monogenic disease; is a schizophrenia
Evidence codes: IEA electronic annotation

Associated genes (2):
- slc1a1.S (solute carrier family 1 (neuronal/epithelial high affinity glutamate transporter, system Xag), member 1 S homeolog): implicated via orthology, IEA based on SLC1A1 (Hsa)
- slc1a1.L (solute carrier family 1 (neuronal/epithelial high affinity glutamate transporter, system Xag), member 1 L homeolog): implicated via orthology, IEA based on SLC1A1 (Hsa)
